Acrodysostosis
Homo sapiens, Enrichr library Rare Diseases GeneRIF ARCHS4 Predictions

Set type: genes associated with a disease
Resource: https://www.ncbi.nlm.nih.gov/gene/about-generif

Genes (200):
STAT5B, KDM7A, SIRPB1, RARA, SIGLEC9, PIK3CD, SUN2, WIPF1, CYTH1, IL6R, DOCK8, EFHD2, PTPRJ, CPPED1, GCM2, DENND3, CTSS, FPR2, MAP3K3, RIN3, RNF149, FAM157A, LFNG, XPO6, GMIP,
RNF169, VASP, TCIRG1, JAML, ARHGEF1, SPI1, PACS1, ADGRG3, KLF13, ADGRE3, VNN2, MCL1, STK40, NOD2, AKNA, MED13L, APOBR, PZP, TLR1, MNDA, FPR1, CYTH4, NBEAL2, S100A9, AQP9,
GRK6, SELPLG, GLT1D1, DPEP2, FRAT1, PIK3R5, STAT6, R3HDM4, ARHGAP9, ARHGAP45, CXCR1, TMEM71, ITGAM, ITGAX, RASGRP4, SLC11A1, ICAM3, LILRB3, EVI2B, ADAM8, CFP, TREML2, JAK1, PREX1, SMCR8,
CHST15, FGD3, TREM1, CEACAM3, TXNIP, ALOX5, NLRC4, PPM1M, PTAFR, TNFRSF1B, SLC12A9, DDX17, NCF4, IPMK, CSF3R, HRH2, OGFRL1, LCP1, THEMIS2, HCK, ARHGAP27, FCGR3B, CLEC12A, LRRC25, TLR8,
GNAI2, RASSF5, VSIR, PACSIN2, RIPOR2, C5AR1, ABCA7, PAX1, PLCB2, SLC45A4, C11orf21, PSTPIP1, PTPRC, RASGRP2, SIGLEC14, NLRP1, SIGLEC5, HLA-B, SIRPB2, RGL2, ADGRE5, NPY4R, TMEM127, ATG16L2, P2RY13,
YPEL3, GPSM3, RASSF2, TRAPPC14, NCF1B, PRKCD, CXCR2, MYO1F, PLBD1, HLA-A, LRCH4, SSH2, LILRA6, EHBP1L1, FFAR2, ABTB1, GRK2, CD300LB, IQSEC1, TNFRSF10C, CORO1A, STEAP4, HCLS1, PRLR, TLR6,
LILRA1, MXD1, NCF2, WDTC1, FMNL1, HLA-E, RXRA, MMP25, NADK, FGL2, KDM2A, AP5B1, CDC42SE1, HK3, MPEG1, FRAT2, NCF1, NIBAN1, ARAP1, BCL6, ARHGAP30, ITM2B, HLA-C, CCR3, AC018755.18,
CLEC7A, OSCAR, PILRA, TLR4, MEGF9, DYSF, CCR1, DOK3, SMAP2, NFAM1, SBNO2, ZBED10P, ZDHHC18, AOAH, RNF166, LILRA2, LYN, FGR, FCN1, CSF2RB, IL17RA, SLC46A2, TLR2, WAS, PROK2
